Organism: Homo sapiens
Source: DSigDB
Evidence: approved drug, PubChem bioassay activity

Targets (1):
- PPARG (peroxisome proliferator activated receptor gamma)

Compound: sodium iopodate
